Organism: Homo sapiens
Source: Harmonizome dataset GAD Gene-Disease Associations
Set type: disease
Association: gene-disease associations curated from genetic association studies
Measurement: genetic association by data aggregation from genome-wide association and other genetic association studies

Genes (213):
PSEN2, NLGN1, ASIC2, HLA-DRB5, RAD1, KCNMA1, MAPK1, VDAC1, OXA1L, SULF1, TRPC3, CTNNAL1, WDR37, HACD2, OR2S2, ADGRL3, S100A2, NR4A1, OR52B4, IL1A, CHST2, OR52E6, AIMP1P1, BRCA2, MS4A3,
MEFV, PPARGC1B, GRIN2A, SLC18A2, GABBR1, MVK, SP100, MAPK14, MCL1, CRAT, ITGB2, OR8S1, SUCLG2, IFNW1, PLCXD2, CD14, OR10T2, EPS8, ADCY8, MPO, TBXAS1, STAP2, PRKCE, GTF2H1, PSEN1,
BRCA1, APBA3, ADGRA3, CHKB, PDCD10, TNFSF4, ADGRB2, OR10K1, ASB13, CADM1, ALDH3A2, CCN4, CYLC2, PEDS1-UBE2V1, PPP2CA, POLE, DAD1, STK17A, APBB2, HTR2A, ALOX5, CACNB2, TEC, PPARGC1A, IK,
MAD1L1, AKAP1, CYP17A1, FAM3D, DOC2A, TRAF6, SYN3, DRD2, BCAP29, GDNF, CDKN3, HCRT, TNFRSF1B, TP53RK, CASP8, SRA1, OR52D1, CCNG2, HLA-DQA1, PCLO, NEK6, HLA-DRB1, MYH10, TNF, CHES1L1,
SPRED2, ACOX3, IFNGR1, CAMK1D, PRKCH, PRKCQ, LUC7L3, PHLPP1, SORCS1, LDHA, FFAR4, GPR176, CGRRF1, RUNX3, BAG1, PLCB2, MDM4, TRAJ10, COMT, NFAT5, TBX5, HSD17B12, CDK5RAP1, PLCE1, SCGB1A1,
CCND2, HLA-DQA2, DYNC1H1, CRADD, CCRL2, OR6C1, NFATC2, GDF7, HLA-DQB1, SDHB, ADGRG6, BCL2L14, ADH5, PAX7, BMP2, TRPS1, DGKB, P2RY11, CPT1B, CAMK4, DRD1, MAP3K7, PRKD1, TUBB, DCC,
PCSK9, CHRNA5, ALOX15B, CACNA1C, TPI1P2, GPR6, CWF19L2, GIT1, AKAP6, GAS2, GAB1, HIPK3, SCARB1, OR10Z1, THRB, ORC5, HSD17B3, PTTG1, ABAT, DAPK1, BNIP2, SLC18A1, TLR5, TDP2, VEGFA,
TVP23CP2, ACVR1, ELMOD1, FH, CHRNB2, CD274, TRA, PARD3B, CYP2B6, ADGRB3, DEGS2, GALR3, COP1, IFNA21, GPR156, FGFBP1, CELF2, ICOSLG, IGFBP3, PTEN, TRIM69, RIF1, UQCRC2, FOXO3, DNAJB13,
SNAP25, ADAM10, RFFL, BMP7, TNFSF14, FABP3, SCP2, KNTC1, TNFRSF10A, GRK5, BAAT, CERKL, CCL2

Set: narcolepsy
A sleep disorder that involves an excessive urge to sleep at inappropriate times, such as while at work. (Human Disease Ontology, DOID_8986)
